Organism: Homo sapiens
Source: miEAA, NPInter mature

microRNAs (3):
- hsa-miR-129-2-3p
- hsa-miR-129-5p
- hsa-miR-218-1-3p

microRNA set: ITIH4
